long-chain fatty acyl-CoA dehydrogenase activity
Xenopus tropicalis, Gene Ontology annotations

Catalysis of the reaction: a long-chain 2,3-saturated fatty acyl-CoA + H+ + oxidized [electron-transfer flavoprotein] = a long-chain (2E)-enoyl-CoA + reduced [electron-transfer flavoprotein]. A long-chain fatty acid has an aliphatic tail containing 13 to 22 carbons.

Identifier: GO:0004466
Synonyms: long-chain-acyl-CoA dehydrogenase activity
Parent terms: is a acyl-CoA dehydrogenase activity
Aspect: molecular function
Evidence codes: IBA biological aspect of ancestor; IEA electronic annotation

Genes annotated directly (1):
- acadl (acyl-CoA dehydrogenase long chain): enables, IEA; IBA
